microRNA set: RP11-677I18.3
Species: Homo sapiens
Database: miEAA, NPInter mature

microRNAs (2):
- hsa-miR-136-3p
- hsa-miR-493-5p
